Znf C6HC
Homo sapiens, Enrichr library Pfam InterPro Domains

Set type: genes whose proteins contain a domain or belong to a family
Resource: ftp://ftp.ebi.ac.uk/pub/databases/interpro/

Genes (13):
- ANKIB1 (ankyrin repeat and IBR domain containing 1)
- ARIH1 (ariadne RBR E3 ubiquitin protein ligase 1)
- ARIH2 (ariadne RBR E3 ubiquitin protein ligase 2)
- FBXO43 (F-box protein 43)
- IPR002867
- PARC
- PRKN (parkin RBR E3 ubiquitin protein ligase)
- RNF14 (ring finger protein 14)
- RNF144A (ring finger protein 144A)
- RNF144B (ring finger protein 144B)
- RNF19A (ring finger protein 19A, RBR E3 ubiquitin protein ligase)
- RNF19B (ring finger protein 19B)
- RNF217 (ring finger protein 217)
